# pancreatic bud formation

Organism: Xenopus laevis
Source: Gene Ontology annotations
Aspect: biological process
Evidence codes: IMP mutant phenotype

The morphogenetic process in which the foregut region specified to become the pancreas forms a bud.

Genes annotated directly (1):
- sfrp5.L (secreted frizzled-related protein 5 L homeolog): acts upstream of or within, IMP PMID:18981481

Identifier: GO:0061130
Parent terms: is a animal organ formation; is a branching involved in pancreas morphogenesis; is a epithelial tube formation
